Organism: Homo sapiens
Source: Human Phenotype Ontology gene annotations

Genes with this phenotype in their diseases (1):
- SOX9 (SRY-box transcription factor 9): Campomelic dysplasia (ORPHA:140, very frequent); campomelic dysplasia (OMIM:114290)

Phenotype: Poorly ossified cervical vertebrae
Decreased ossification of the cervical vertebral bodies, i.e., of the Cervical vertebrae set.
Identifier: HP:0008477
Parent terms: is a Poorly ossified vertebrae
